Pyruvate Carboxylase Deficiency Disease
Homo sapiens, Enrichr library DisGeNET

Set type: genes associated with a disease
Resource: https://www.disgenet.org

Genes (42):
KLK3, RRAD, HLA-A, AR, PROS1, ABCB1, ERBB2, NPEPPS, SERPINE1, EGFR, ALOX15, SDC1, CA5A, CTAG1B, TSC1, F2, LEP, TBC1D9, PRH1, PLAG1, PRH2, PC, RNASEL, MIR375, ALOX12,
CFB, IGH, PSAT1, EPHB2, MIRLET7C, F5, PRDX4, PROC, GSTM1, CTAG1A, PTGS2, MMP14, SERPIND1, ZNF154, OGDH, IKZF3, HTC2
